microRNA set: Chromosome 15
Species: Sus scrofa
Database: miEAA, miRBase Chromosomes mature

microRNAs (15):
- ssc-miR-375
- ssc-miR-9847-3p
- ssc-miR-9791-3p
- ssc-miR-4334-3p
- ssc-miR-9826-5p
- ssc-miR-149
- ssc-miR-4334-5p
- ssc-miR-128
- ssc-miR-9797-3p
- ssc-miR-7141-5p
- ssc-miR-10b
- ssc-miR-7141-3p
- ssc-miR-9844-3p
- ssc-miR-10391
- ssc-miR-9862-3p
